SECISBP2 (Homo sapiens): relations recorded in curated interaction databases

SECISBP2 interacts with ANKRD17 (BioGRID) [PMID 29395067]; APP (BioGRID) [PMID 21244100, 21832049]; ATG16L1 (BioGRID) [PMID 37689310]; ATXN7L3 (IntAct/BioGRID/HPRD) [PMID 16713569]; CAPRIN1 (BioGRID) [PMID 29395067]; CCT6A (IntAct/BioGRID) [PMID 30021884]; CDC42 (BioGRID) [PMID 34133714]; CELF1 (BioGRID) [PMID 29395067]; CIT (BioGRID) [PMID 31586073]; CSDE1 (BioGRID) [PMID 29395067]; DAZL (BioGRID) [PMID 29395067]; DCAF4 (BioGRID) [PMID 37689310]; DDX3X (BioGRID) [PMID 29395067]; DMRTB1 (BioGRID) [PMID 34133714]; EGLN3 (IntAct/BioGRID) [PMID 26972000]; EIF4ENIF1 (BioGRID) [PMID 29395067]; FAM120C (BioGRID) [PMID 29395067]; FAM168A (IntAct/BioGRID) [PMID 32296183]; FBL (BioGRID) [PMID 34079125]; FMR1 (BioGRID) [PMID 29395067]; FUBP3 (BioGRID) [PMID 29395067]; FXR1 (BioGRID) [PMID 29395067]; GOLGA2 (IntAct/BioGRID) [PMID 25416956]; H2AC12 (IntAct/BioGRID) [PMID 30021884]; HNF4A (BIND) [PMID 14988562].
SECISBP2 interacts with HTT (IntAct) [PMID 32814053]; IGF2BP1 (BioGRID) [PMID 29395067]; IGF2BP2 (BioGRID) [PMID 29395067]; KCNE3 (BioGRID) [PMID 33961781]; LARP4B (BioGRID) [PMID 29395067]; LSM14A (BioGRID) [PMID 29395067]; LZTS2 (BioGRID) [PMID 29395067]; MAPRE3 (BioGRID) [PMID 34079125]; MEX3B (BioGRID) [PMID 29395067]; MKRN2 (BioGRID) [PMID 29395067]; MOV10 (BioGRID) [PMID 29395067]; MYO18A (BioGRID) [PMID 33961781]; NUDCD2 (BioGRID) [PMID 32665550]; OTUD4 (BioGRID) [PMID 29395067]; PABPC1 (BioGRID) [PMID 29395067]; PAIP2 (BioGRID) [PMID 29395067]; PATL1 (BioGRID) [PMID 29395067]; PCM1 (IntAct/BioGRID) [PMID 26638075]; PIP (BioGRID) [PMID 33961781]; PRRC2A (BioGRID) [PMID 29395067]; PUM1 (BioGRID) [PMID 29395067]; QKI (BioGRID) [PMID 34133714]; R3HDM2 (BioGRID) [PMID 29395067]; RBM47 (BioGRID) [PMID 29395067]; RBMS1 (BioGRID) [PMID 29395067].
SECISBP2 interacts with RC3H2 (BioGRID) [PMID 30209976]; RET (BioGRID) [PMID 26638075]; RHOT2 (BioGRID) [PMID 32877691]; RMDN3 (BioGRID) [PMID 32877691]; RNF214 (BioGRID) [PMID 29395067]; RNF43 (BioGRID) [PMID 34702444]; RPS20 (BioGRID) [PMID 34079125]; SAMD4B (BioGRID) [PMID 29395067]; SMAD9 (BIND/IntAct/BioGRID/HPRD) [PMID 15231748]; SMG7 (BioGRID) [PMID 29395067]; SPICE1 (IntAct/BioGRID) [PMID 26638075]; STAU1 (BioGRID) [PMID 29395067, 36232890]; SYNCRIP (BioGRID) [PMID 29395067]; SYNE3 (BioGRID) [PMID 34079125]; TDRD3 (BioGRID) [PMID 29395067]; TNFRSF1B (BioGRID) [PMID 33961781]; TOP3B (BioGRID) [PMID 29395067]; TRIM25 (BioGRID) [PMID 29117863]; TRIM36 (BioGRID) [PMID 34079125]; TRNAU1AP (BioGRID) [PMID 34133714]; TTC9C (BioGRID) [PMID 35831314]; UBAP2L (BioGRID) [PMID 29395067]; XRN1 (BioGRID) [PMID 29395067]; YTHDF1 (BioGRID) [PMID 29395067]; YTHDF2 (BioGRID) [PMID 29395067].
SECISBP2 interacts with YTHDF3 (BioGRID) [PMID 29395067]; ZC3H7A (BioGRID) [PMID 29395067]; ZC3HAV1 (BioGRID) [PMID 29395067]; ZFP36 (BioGRID) [PMID 29395067].